Relations of Homo sapiens ITIH4 in curated interaction databases, through Pathway Commons

ITIH4 interacts with AGPAT1 (BioGRID) [PMID 33961781]; BRWD3 (BioGRID) [PMID 31753913]; C3 (BioGRID) [PMID 24981860]; CCR1 (BioGRID) [PMID 33961781]; CIT (BioGRID) [PMID 31586073]; DNAJC1 (HPRD) [PMID 16271702]; FN1 (BioGRID) [PMID 23750785]; GNG8 (BioGRID) [PMID 33961781]; GRB2 (IntAct/BioGRID) [PMID 18230642, 18624398]; HNF1A (BIND) [PMID 14988562]; HNF4A (BIND) [PMID 14988562]; KIF14 (BioGRID) [PMID 31586073]; KIF20A (BioGRID) [PMID 31586073]; KLK1 (BioGRID) [PMID 3643793]; KLK10 (BioGRID) [PMID 33961781]; LRRK2 (IntAct) [PMID 31046837]; MAPT (IntAct) [PMID 26402096]; MATN2 (BioGRID) [PMID 33961781]; NR2C2 (BioGRID) [PMID 30463901]; P2RX6 (BioGRID) [PMID 33961781]; PHF11 (BioGRID) [PMID 33961781]; PPP1CA (IntAct) [PMID 25593058]; PRC1 (BioGRID) [PMID 31586073]; RHBDD1 (BioGRID) [PMID 33961781]; SERPING1 (BioGRID) [PMID 24981860].
ITIH4 interacts with SOX2 (BioGRID) [PMID 34732716]; STAU1 (BioGRID) [PMID 23125841]; TMPRSS2 (BioGRID) [PMID 34709727]; TP63 (BioGRID) [PMID 21988832]; UBE2U (BioGRID) [PMID 33961781]; ZRANB1 (BioGRID) [PMID 35944360].